# mmu-miR-1271-5p

Organism: Mus musculus
Source: DIANA-TarBase v9

Targets supported by HITS-CLIP (16):
- Brwd3 (bromodomain and WD repeat domain containing 3)
- Cav1 (caveolin 1, caveolae protein)
- Ctdspl (CTD small phosphatase like)
- Ddx3y (DEAD box helicase 3, Y-linked)
- Dock10 (dedicator of cytokinesis 10)
- Flrt2 (fibronectin leucine rich transmembrane protein 2)
- Lgals1 (lectin, galactose binding, soluble 1)
- Macf1 (microtubule-actin crosslinking factor 1)
- Map3k1 (mitogen-activated protein kinase kinase kinase 1)
- Ndufaf4 (NADH:ubiquinone oxidoreductase complex assembly factor 4)
- Nt5e (5' nucleotidase, ecto)
- Pik3ca (phosphatidylinositol-4,5-bisphosphate 3-kinase catalytic subunit alpha)
- Ppp1r12a (protein phosphatase 1, regulatory subunit 12A)
- Smad5 (SMAD family member 5)
- Tmem106b (transmembrane protein 106B)
- Vcpip1 (valosin containing protein (p97)/p47 complex interacting protein 1)
